Organism: Homo sapiens
Source: ChEA3, Enrichr query co-occurrence library
Content: the 300 genes that most often appear with the factor in gene lists submitted for enrichment analysis

Co-occurring genes (298):
NCOA3, CHD6, HHAT, RERE, TRAF3, ARID1A, PIK3R1, NCOR2, AKAP13, CHD9, KMT2C, PDPK1, JUN, ARID5B, ZFHX3, CHD7, KIF1B, EGR1, MACF1, SPEN, CUX1, POLR1G, ARID1B, PXDN, CTDSP2,
CREBBP, RREB1, PKN1, CHD2, MYCBP2, SRCAP, WNK1, TNRC6B, TRIO, LCOR, LRIG1, ZMIZ1, FOXP1, AHNAK, IGF1R, BPTF, EP300, NR3C1, AFF1, HOOK1, UTRN, GNPDA1, PDE4DIP, HIVEP2, NFIA,
GSE1, JMJD1C, SMARCA2, ANKRD11, KMT2A, PITRM1, NAV2, RUNX1, MED13L, IRS2, NFIB, FOXO3, PDE4D, CAMTA1, MRTFA, DLEC1, ZMYND8, NCOA2, KLF6, BHLHE40, NFAT5, FOXN3, ATXN1, NIPBL, DST,
MAP4K4, PRRC2C, EIF4G3, VPS13D, KAT6A, ZFP36L1, ZEB2, HOOK2, ITPR1, NEDD4L, CELF2, ABLIM1, JARID2, TCF7L2, IQSEC1, SORL1, TNS3, ZEB1, KMT2E, ETS1, SMAD3, DPYSL2, EP400, SPTBN1, NCOA1,
NRIP1, LRRFIP1, NF1, FOXO1, LPP, HERC1, SGK1, PLEC, KAT6B, ASH1L, SYNE1, HIVEP1, BRWD1, SVIL, ASAP1, PLPPR3, RORA, PRKCB, SIPA1L1, COLEC11, BAZ2B, CELSR1, WDFY3, SYNE2, ZBTB20,
HECA, RAPGEF2, ANK3, CXCR4, DDR2, BACH2, AFF4, EFNA2, ITPR2, MAP3K1, BTG2, FLNB, TACC1, MEF2C, TNS1, DHX8, IRF2BP2, SETD2, CCND2, ATRX, MYH9, HOOK3, PUM1, ARID4B, BCL6,
TLE4, HIPK2, PRKCE, CDKN1A, DYRK1A, TCF12, ARHGEF12, MEF2D, NCOR1, SRRM2, LYST, IL6ST, APC, PBX1, CEP350, RBBP6, PRKCSH, UBR4, PFKFB3, FOSL2, ATF7IP, BTG1, PDE4B, MELTF, SATB1,
ZNF292, NAV1, ATP2A2, BRIP1, PTP4A3, GLS2, TET2, SPAG9, ERBIN, CD44, POGZ, KLF4, FRYL, HIVEP3, CPEB4, NOTCH2, TGFBR2, NFIC, PLXNA2, FNDC3B, FOS, ZFP36L2, ARHGEF7, HIF1A, PHF3,
MEF2A, ANKRD12, SH3PXD2A, WASF2, NLRP6, NFKB1, MBNL1, BMPR2, KIAA1217, TXNIP, CNKSR3, TNRC6C, AGAP1, AAK1, ATXN2, NFATC1, RBM33, AURKB, SSH2, CBLB, SETBP1, BAZ2A, PIGU, AHDC1, AUTS2,
MED13, BBX, DIDO1, TEAD1, DNMT3A, MAST4, ZMYM2, SERPINB8, NSD1, MGAM, JAK1, KDM2A, EGFR, MSI2, FNDC3A, PRRC2B, PRNP, DUSP12, MAP1B, NFIX, FGFR1, ATP2B1, ARID2, GSK3B, ELK4,
ATP2B4, FRMD4A, ANK1, VPS13C, SORBS1, TNRC18, GNAS, HUWE1, PRKCA, RBFOX2, ETV6, TET3, SMIM29, ADGRL2, GADD45A, KLF13, TRPS1, TJP1, MYO5A, TSC22D3, GPATCH8, ENAH, LUZP1, KLF3, SMARCA4,
ZHX2, FGFR2, KLF9, HDAC4, BCOR, AKT3, CLIP1, MCM2, ECE1, PHF21A, RTN4, NR4A2, ATM, HELZ, CDK12, KLHL24, FEM1C, RARA, GTF2I, BRD2, KDM5B, PRKACB, SMG1

Transcription factor: PRDM2 (PR/SET domain 2)
